Organism: Homo sapiens
Source: miEAA, NPInter mature

microRNAs (1):
hsa-miR-346

microRNA set: NONHSAG047326
